Cecum NCI-H747 PDB:200129 NCI-H747 CRC65
Homo sapiens, Enrichr library ProteomicsDB 2020

Set type: proteins with high abundance in a cell line or tissue by mass spectrometry
Resource: https://www.proteomicsdb.org/

Genes (386):
MED13, GOLGA1, OCRL, DESI2, PTAR1, GPBP1, ECHDC3, SMARCC2, MYOF, BSPRY, ITGA2, HTATIP2, COTL1, HRAS, LIMA1, CASZ1, WWP2, RALA, DLG5, ITFG1, AGRN, TMEM106B, DCTPP1, PLEK2, GIPC1,
FMN1, ITGB8, MANBAL, ITPR3, AMMECR1, C1orf116, FOXO3, LMTK2, NPEPPS, LMO7, CTTN, KIAA1671, UBE3B, SMG8, SERPINB2, ADAT1, SCRN1, UBE2H, TOR1AIP2, PKP2, KLC3, ERP44, SPC25, AXIN1, CHMP4C,
CDH3, RAD23B, VMP1, XPA, SEPTIN8, UBE2A, C19orf33, PTRH1, YY1AP1, DYNC1LI2, EXPH5, LAMA5, COL17A1, ATP9A, RASAL2, SGPL1, SACK1D, TPD52L2, FH, ST14, TMEM40, APLP2, TRIM14, ZNFX1, JUP,
NDFIP1, ERCC6, CYTH3, PTPN14, VAMP8, KDM1B, MZT2B, IQGAP3, ARFIP2, SAP30L, ALDH3B1, BCOR, NCEH1, ZBTB2, ARHGEF5, REEP3, MB21D2, LAMC2, EMD, PLAU, MET, MELTF, RRN3, NGRN, MTNAP1,
EFNB2, FOXJ2, CWC25, SECISBP2, ZNF185, SLC9A8, STAU1, BMI1, SMYD2, TBC1D2, FOSL1, TECR, RASA1, ITFG2, MBNL2, SDC4, SAV1, SPAG9, SLCO4A1, COBL, ELF3, OSBPL2, LAMB3, CAST, C5orf15,
RBMS2, PDP1, CDH1, ANXA3, IL6ST, GPATCH2, TEAD1, CKS1B, PHLDA1, ALDH1A3, PLCD3, TNFRSF12A, PARD6B, TACSTD2, TPRN, NDEL1, OSBPL3, SPICE1, AGAP1, PKP3, ANXA9, NEBL, KRT20, TIMP2, CDC42BPG,
PTGES, EVI5, HPGD, PCDH1, FBXO11, EPB41L1, RPS6KA4, RASAL1, ALKBH3, ARHGAP23, TSSC4, ESRRA, GTPBP10, MBD4, SLC20A2, LPCAT2, TRERF1, DGKE, LRRC20, NEDD9, TMEM120A, EVI5L, GULP1, PMS2P11, KRT23,
FLNB, CGN, SLC9A6, ADK, MYH14, SBF2, ADAP1, TNS3, RALGPS2, ELOB, PDZD11, DNAJC5, GALNT5, ANKRD22, MAFF, WIPF2, SH3RF1, SREBF2, SPATS2L, PVR, FOSL2, GDPD3, RUFY2, DHX32, MFSD6,
TMEM161B, ARHGAP29, ADAM9, ABL2, TOM1L1, EPS8L2, SNX30, MAL2, UBE2T, EPHA2, ITGB6, FAM168A, PHF21A, NHSL3, FKBPL, HYI, TNS4, NAP1L4, TLE1, DNAJC25, MACC1, PRPF18, ZNF511, CARD9, MELK,
KIF18A, TMEM41B, EVPL, RNF149, TSC22D2, ASS1, UBE2C, MTX1, PAFAH1B2, NMRAL1, ICA1, AFF4, TMEM59, RGL2, ZDHHC13, TENM3, NFAT5, TADA1, EXOC3, EI24, IFITM3, DCBLD2, SDCBP2, TSPAN1, S100A11,
NR2F2, PIP4K2C, PHLDB2, FILIP1L, TNFRSF10A, CCDC82, ELMO3, BZW2, PM20D2, OLA1, CAPG, ZER1, SAR1B, GDA, ZMIZ2, EHBP1, ITGB4, TRIO, TMEM123, TRAF7, UXS1, SLC7A6, LASP1, PI4K2A, USP6NL,
GRPEL1, PRSS8, TOMM34, EIF5A2, TXNRD1, R3HDM4, KRT80, ALG13, BAIAP2, TRIM47, OSBPL5, TRIM44, DIAPH2, MICALL2, CDC42BPA, FEZ2, CCDC33, FIRRM, SPINT2, CLIP1, IRS1, TRAM1, SIK2, MARVELD3, CTNND1,
DLG1, PYGO2, ERCC6L, TXN, GTF2IRD1, REST, VGF, DCAF10, LCN2, NUDT5, OASL, PLEKHA7, CHM, COMMD9, SCAND1, TUFT1, SH2D4A, ANXA11, SCEL, SVIL, GNE, EGFR, GABARAPL1, KDM6A, BIRC2,
PDPK1, PABIR2, NF1, IFT57, DAPK3, MVP, C6orf132, ARRDC1, POLI, INPP4B, FAM50A, ITCH, BCL9L, ANLN, PPL, ESYT2, FCER1G, BRMS1, GSTM4, GNG4, AP3S1, COX19, KLC2, IVL, TJP2,
AKAP1, C1GALT1C1, TMEM245, TAF6L, SFR1, DOCK9, SH2D3A, SDHAF2, CBFA2T2, LARP6, TTC21B, AEBP2, WLS, PGS1, RASSF7, SSH3, FCHO2, PALS1, BOD1, TMEM128, TMUB2, TADA2B, PNPO, CROCC, EHHADH,
MMADHC, IFNGR1, YIF1A, TRPT1, CAV2, KIF3B, AK1, PRR15, FCHSD1, BCL9, VMA21
